Organism: Gallus gallus
Source: Gene Ontology annotations
Aspect: molecular function
Evidence codes: IEA electronic annotation

Genes annotated directly: enables, IEA (6):
CACNA1E HCN1 KCNQ1 KCNQ2 KCNQ3 TMEM43

Further genes annotated to more specific terms (114):
A0A8V0YJ84, A0A8V0YMA3, A0A8V0ZVR1, A0A8V1A1B4, A0A8V1A2M7, ANXA2, CACHD1, CACNA1A, CACNA1B, CACNA1C, CACNA1D, CACNA1F, CACNA1G, CACNA1H, CACNA1I, CACNA1S, CACNA2D1, CACNA2D2, CACNA2D3, CACNB1, CACNB2, CACNB4, CACNG1, CACNG2, CACNG3,
CACNG4, CALHM1, CNGA2, CNGA3, GRM7, HCN2, HCN3, HCN4, HVCN1, KCNA1, KCNA10, KCNA2, KCNA3, KCNA4, KCNA6, KCNAB1, KCNAB2, KCNB1, KCNB2, KCNC1, KCNC2, KCNC4, KCND2, KCND3, KCNE1,
KCNE2, KCNE3, KCNE4, KCNE5, KCNF1, KCNG1, KCNG2, KCNG3, KCNG4, KCNH1, KCNH2, KCNH5, KCNH6, KCNH7, KCNH8, KCNIP2, KCNJ1, KCNJ11, KCNJ12, KCNJ13, KCNJ15, KCNJ16, KCNJ2, KCNJ3, KCNJ4,
KCNJ5, KCNJ6, KCNJ8, KCNK10, KCNK12, KCNK13, KCNK16, KCNK17, KCNK18, KCNK2, KCNK3, KCNK4, KCNK5, KCNK7, KCNK9, KCNMA1, KCNN1, KCNN3, KCNQ4, KCNQ5, KCNS1, KCNS2, KCNS3, KCNT1, KCNT2,
KCNV1, KCNV2, LOC107050029, LOC107055327, LOC428244, LOC429785, LRRC26, LRRC52, LRRC55, NCS1, SNAP25, TMC1, TMC2, TPCN2

GO term: voltage-gated monoatomic cation channel activity
Enables the transmembrane transfer of a cation by a voltage-gated channel. A cation is a positively charged ion. A voltage-gated channel is a channel whose open state is dependent on the voltage across the membrane in which it is embedded.
Identifier: GO:0022843
Parent terms: is a voltage-gated monoatomic ion channel activity; is a monoatomic cation channel activity
Child terms with annotated genes: voltage-gated calcium channel activity (30); voltage-gated potassium channel activity (89); voltage-gated proton channel activity (1)
